Gene list: WP_INHIBITORS_OF_METABOLISM_IN_MELANOMA_THERAPY
Species: Homo sapiens
Database: MSigDB 2026.2.Hs, WikiPathways
Description: Inhibitors of metabolism in melanoma therapy
Exact source: WP5609

Members (36):
RPS6KA3 BRAF SLC16A3 MITF MTOR MAPK1 MLST8 GPX4 DLD MAP2K2 SLC2A1 MAP2K1 ARAF NAMPT PDHA1 PPARGC1A TRAP1 LDHA PFKFB2 GLS RPTOR DLAT PKLR MAPK3 ACSS1
RPS6KA2 GSR PKM SLC1A5 LDHB RAF1 CPT1A PGLS RPS6KA1 G6PD SLC16A1
